negative regulation of G2/MI transition of meiotic cell cycle
Candida albicans SC5314, Gene Ontology annotations

Any signaling pathway that decreases or inhibits the activity of a cell cycle cyclin-dependent protein kinase to modulate the switch from G2 phase to MI phase of the meiotic cell cycle.

Identifier: GO:0110031
Parent terms: is a regulation of G2/MI transition of meiotic cell cycle; is a negative regulation of meiotic cell cycle phase transition; is a negative regulation of cell cycle G2/M phase transition
Regulates: negatively regulates G2/MI transition of meiotic cell cycle
Child terms with annotated genes: meiotic G2/MI DNA replication checkpoint signaling (2)
Aspect: biological process
Evidence codes: IBA biological aspect of ancestor

Genes annotated directly (2):
- CAALFM_C105370CA (protein kinase): involved in, IBA
- SWE1 (tyrosine protein kinase): involved in, IBA

Further genes annotated to more specific terms (2):
- MEC1 (protein kinase)
- RAD53 (serine/threonine/tyrosine protein kinase)
